GO Biological Process Annotations 2025
Organism: Homo sapiens
Source: Harmonizome
curated annotations of genes with biological processes

METAP2, TTBK2 (negative regulation of microtubule binding)
VPS33B (platelet alpha granule organization; A process that is carried out at the cellular level which results in the assembly, arrangement of constituent parts, or disassembly of a platelet alpha granule. A platelet alpha granule is a secretory organelle found in blood platelets. (Gene Ontology, GO_0070889))
SLC27A1, SLC27A4 (medium-chain fatty acid transport; The directed movement of medium-chain fatty acids into, out of or within a cell, or between cells, by means of some agent such as a transporter or pore. A medium-chain fatty acid is a fatty acid with a chain length of between C6 and C12. (Gene Ontology, GO_0001579))
SCARB2, SYNJ1, TOM1 (regulation of endosome organization)
SLIT2 (induction of negative chemotaxis; Any process that initiates the directed movement of a motile cell or organism towards a lower concentration in a concentration gradient of a specific chemical. (Gene Ontology, GO_0050929))
EMB, SLC16A1, SLC16A3, SLC16A7 (lactate transmembrane transport; The directed movement of lactate across a membrane by means of some agent such as a transporter or pore. Lactate is 2-hydroxypropanoate, CH3-CHOH-COOH; L(+)-lactate is formed by anaerobic glycolysis in animal tissues, and DL-lactate is found in sour milk, molasses and certain fruit juices. (Gene Ontology, GO_0035873))
NAGPA (secretion of lysosomal enzymes; The controlled release of lysosomal enzymes by a cell. (Gene Ontology, GO_0033299))
HES5, SOX2 (glial cell fate commitment; The process in which the developmental fate of a cell becomes restricted such that it will develop into a glial cell. (Gene Ontology, GO_0021781))
SLC35D4 (GDP-mannose transmembrane transport)
GALNT11 (Notch signaling involved in heart development; The series of molecular signals initiated by binding of an extracellular ligand to a Notch receptor on the surface of the target cell and contributing to the progression of the heart over time. (Gene Ontology, GO_0061314))
ETS1, HABP4, HIPK2, PML, SERBP1 (PML body organization; A process that is carried out at the cellular level which results in the assembly, arrangement of constituent parts, or disassembly of PML bodies, a class of nuclear body; they react against SP100 auto-antibodies (PML = promyelocytic leukemia). (Gene Ontology, GO_0030578))
EMB, SLC16A1, SLC16A7 (plasma membrane lactate transport; The directed movement of lactate across a plasma membrane. (Gene Ontology, GO_0035879))
H1-7, TNP1 (spermatid nucleus elongation; The change in shape of the spermatid nucleus from a spherical structure to an elongated organelle, during the latter part of spermatid differentiation. (Gene Ontology, GO_0007290))
TERF1, ZNF827 (regulation of shelterin complex assembly)
ISY1-RAB43, SF1, SF3A1, SF3A2, SF3A3, SLU7 (mRNA 3'-splice site recognition; Recognition of the intron 3'-splice site by components of the assembling U2- or U12-type spliceosome. (Gene Ontology, GO_0000389))
DGKQ, F2R, HPGD, IQGAP2, PLEK, TTF2 (thrombin-activated receptor signaling pathway)
GOLT1A, PCK1, PCK2, PGP (glycerol biosynthetic process; The chemical reactions and pathways resulting in the formation of glycerol, 1,2,3-propanetriol, a sweet, hygroscopic, viscous liquid, widely distributed in nature as a constituent of many lipids. (Gene Ontology, GO_0006114))
LRIG3 (negative regulation of mitochondrial DNA replication; Any process that decreases the rate, frequency or extent of the process in which new strands of DNA are synthesized in the mitochondrion. (Gene Ontology, GO_0090298))
ANK3, BAD, GLRX, MTLN, VCP (positive regulation of membrane potential; Any process that activates or increases the frequency, rate or extent of establishment or extent of a membrane potential, the electric potential existing across any membrane arising from charges in the membrane itself and from the charges present in the media on either side of the membrane. (Gene Ontology, GO_0045838))
SLC11A2 (vanadium ion transport)
FGFR2 (mammary gland specification; The regionalization process in which the mammary line is specified. The mammary line is a ridge of epidermal cells that will form the mammary placodes. (Gene Ontology, GO_0060594))
VPS4A (late endosomal microautophagy)
RBM4 (cap-independent translational initiation; The process where translation initiation recruits the 40S ribosomal subunits in a Cap and 5' end independent fashion before an AUG codon is encountered in an appropriate sequence context to initiate mRNA translation. (Gene Ontology, GO_0002190))
ANKRD27, PRRT2 (negative regulation of SNARE complex assembly; Any process that decreases the frequency, rate or extent of assembly of the SNARE complex. The SNARE complex is a protein complex involved in membrane fusion; a stable ternary complex consisting of a four-helix bundle, usually formed from one R-SNARE and three Q-SNAREs with an ionic layer sandwiched between hydrophobic layers. (Gene Ontology, GO_0035544))
ATP13A2, LRRK2, PRKN, SLFN14 (cellular response to manganese ion; Any process that results in a change in state or activity of a cell (in terms of movement, secretion, enzyme production, gene expression, etc.) as a result of a manganese ion stimulus. (Gene Ontology, GO_0071287))
AK5, CMPK1, DHODH, RFK (ribonucleotide biosynthetic process; The chemical reactions and pathways resulting in the formation of a ribonucleotide, a compound consisting of ribonucleoside (a base linked to a ribose sugar) esterified with a phosphate group at either the 3' or 5'-hydroxyl group of the sugar. (Gene Ontology, GO_0009260))
ETF1 (cytoplasmic translational termination)
CCBE1, ENG, NOTCH1, PROX1, TBX20, VEGFA (venous blood vessel morphogenesis; The process in which the anatomical structures of venous blood vessels are generated and organized. Veins are blood vessels that transport blood from the body and its organs to the heart. (Gene Ontology, GO_0048845))
ILDR1, LSR (protein localization to tricellular tight junction)
ABCB6, ABCC5 (heme transmembrane transport)
